# 3-hydroxyisobutyrate dehydrogenase activity

Organism: Homo sapiens
Source: Gene Ontology annotations
Aspect: molecular function
Evidence codes: IBA biological aspect of ancestor; IDA direct assay; IEA electronic annotation

Catalysis of the reaction: 3-hydroxy-2-methylpropanoate + NAD+ = 2-methyl-3-oxopropanoate + NADH + H+.

Genes annotated directly (1):
- HIBADH (3-hydroxyisobutyrate dehydrogenase): enables, IDA PMID:16466957; IEA; IBA

Identifier: GO:0008442
Parent terms: is a oxidoreductase activity, acting on the CH-OH group of donors, NAD or NADP as acceptor
